# endometrial carcinoma

Organism: Rattus norvegicus
Source: Rat Genome Database disease ontology annotations
Further genes annotated only to more specific terms: 8004
Evidence codes: IMP mutant phenotype; ISO sequence orthology

A endometrial cancer that is located in the tissue lining the uterus.

Genes annotated directly (63):
- Pole (DNA polymerase epsilon, catalytic subunit): ISO PMID:23528559
- Msh2 (mutS homolog 2): ISO from ClinVar PMID:10612827
- Hras (HRas proto-oncogene, GTPase): disease progression, ISO PMID:8960147; ISO PMID:9641239
- Atm (ATM serine/threonine kinase): ISO from ClinVar PMID:10397742
- Arid1a (AT-rich interaction domain 1A): ISO from ClinVar
- Jun (Jun proto-oncogene, AP-1 transcription factor subunit): disease progression, ISO PMID:15800680
- Pten (phosphatase and tensin homolog): ISO from ClinVar PMID:10866302
- Msh3 (mutS homolog 3): ISO from ClinVar PMID:11470537; ISO PMID:8782829
- Kiss1 (KiSS-1 metastasis-suppressor): disease progression, ISO PMID:15949424
- Ptk2 (protein tyrosine kinase 2): severity, ISO PMID:15536334
- Ccnb1 (cyclin B1): ISO PMID:17483252
- Wnt3 (Wnt family member 3): ISO PMID:9099960
- Tp53 (tumor protein p53): IMP PMID:26353976; ISO from ClinVar PMID:10761705 | severity, ISO PMID:18431720
- Ncoa1 (nuclear receptor coactivator 1): ISO PMID:14751175
- H19 (H19 imprinted maternally expressed transcript): severity, ISO PMID:15228427
- Mapk3 (mitogen activated protein kinase 3): ISO PMID:29081408 | severity, ISO PMID:22459351
- Brca2 (BRCA2, DNA repair associated): ISO from ClinVar PMID:11920643
- Tes (testin LIM domain protein): exacerbates, ISO PMID:24929083 | severity, ISO PMID:24929083
- Runx3 (RUNX family transcription factor 3): ISO PMID:18572225
- Aurkb (aurora kinase B): disease progression, ISO PMID:16311121
- Msh6 (mutS homolog 6): ISO from ClinVar PMID:10471527; ISO from ClinVar PMID:38714106
- Erap1 (endoplasmic reticulum aminopeptidase 1): disease progression, ISO PMID:15741767
- Mmp8 (matrix metallopeptidase 8): ISO PMID:10502722
- Cdh1 (cadherin 1): ISO from ClinVar PMID:11747475
- Grb2 (growth factor receptor bound protein 2): severity, ISO PMID:22459351
- Rassf1 (Ras association domain family member 1): ISO PMID:18469797
- Scn5a (sodium voltage-gated channel alpha subunit 5): ISO from ClinVar PMID:19606473
- Sparc (secreted protein acidic and cysteine rich): ISO PMID:17487382
- Tff1 (trefoil factor 1): disease progression, ISO PMID:9221798
- Ncor2 (nuclear receptor co-repressor 2): ISO PMID:14751175
- Wnt5a (Wnt family member 5A): ISO PMID:9099960
- Mlh3 (mutL homolog 3): ISO from ClinVar PMID:25741868
- Cdh13 (cadherin 13): disease progression, ISO PMID:18519763
- Timp4 (TIMP metallopeptidase inhibitor 4): disease progression, ISO PMID:12798711
- Apc (APC regulator of WNT signaling pathway): ISO PMID:21363919 | onset, ISO PMID:19900189
- Prkca (protein kinase C, alpha): ISO PMID:11371124
- Pms2 (PMS1 homolog 2, mismatch repair system component): ISO from ClinVar PMID:16199547
- Chek2 (checkpoint kinase 2): ISO from ClinVar PMID:10617473
- Mlh1 (mutL homolog 1): ISO from ClinVar PMID:10323887
- Gnb1 (G protein subunit beta 1): ISO from ClinVar PMID:25741868
- Smad4 (SMAD family member 4): ISO PMID:10331746 | severity, ISO PMID:15385128
- Gsk3b (glycogen synthase kinase 3 beta): severity, ISO PMID:27050373
- Braf (B-Raf proto-oncogene, serine/threonine kinase): ISO PMID:16144912; ISO from ClinVar PMID:28492532
- Wnt4 (Wnt family member 4): ISO PMID:9099960
- Hdac3 (histone deacetylase 3): disease progression, ISO PMID:18714364
- Bsg (basigin): disease progression, ISO PMID:17342307
- Sfn (stratifin): ISO PMID:16271083
- Nos3 (nitric oxide synthase 3): disease progression, ISO PMID:9276029
- Mir152 (microRNA 152): ISO PMID:21327300
- Fgf7 (fibroblast growth factor 7): ISO PMID:9070494
- Timp2 (TIMP metallopeptidase inhibitor 2): disease progression, ISO PMID:17009991
- Egfr (epidermal growth factor receptor): ISO from ClinVar PMID:28492532
- Mapk1 (mitogen activated protein kinase 1): ISO PMID:29081408 | severity, ISO PMID:22459351
- Pik3r1 (phosphoinositide-3-kinase regulatory subunit 1): ISO PMID:23636398
- Timp1 (TIMP metallopeptidase inhibitor 1): disease progression, ISO PMID:12487935
- Stk11 (serine/threonine kinase 11): ISO from ClinVar PMID:25741868
- Mmp9 (matrix metallopeptidase 9): disease progression, ISO PMID:12487935
- Aurka (aurora kinase A): ISO PMID:16311121
- Wnt2 (Wnt family member 2): ISO PMID:9099960
- Kras (KRAS proto-oncogene, GTPase): ISO from ClinVar PMID:16474405
- Cd82 (Cd82 molecule): disease progression, ISO PMID:12684410
- Palb2 (partner and localizer of BRCA2): ISO from ClinVar PMID:17200668
- Ptgs1 (prostaglandin-endoperoxide synthase 1): disease progression, ISO PMID:18416056

Identifier: DOID:2871
Synonyms: carcinoma of endometrium; carcinoma of the endometrium; endometrial carcinomas; endometrioid carcinoma of female reproductive system; endometrium carcinoma; endometrium carcinomas
Parent terms: is a endometrial cancer; is a carcinoma
Child terms with annotated genes: uterine corpus endometrial carcinoma (8018); Endometrioid Carcinomas (58)
